Organism: Homo sapiens
Source: Human Phenotype Ontology gene annotations

Genes with this phenotype in their diseases (7):
- CD96 (CD96 molecule): C syndrome (ORPHA:1308, very frequent)
- CYP19A1 (cytochrome P450 family 19 subfamily A member 1): aromatase deficiency (OMIM:613546); Aromatase deficiency (ORPHA:91, very frequent)
- FRAS1 (Fraser extracellular matrix complex subunit 1): Fraser syndrome (ORPHA:2052, frequent)
- FREM2 (FRAS1 related extracellular matrix 2): Fraser syndrome (ORPHA:2052, frequent)
- GRIP1 (glutamate receptor interacting protein 1): Fraser syndrome (ORPHA:2052, frequent)
- NR3C1 (nuclear receptor subfamily 3 group C member 1): Generalized glucocorticoid resistance syndrome (ORPHA:786, occasional)
- SPECC1L (sperm antigen with calponin homology and coiled-coil domains 1 like): SPECC1L-related hypertelorism syndrome (ORPHA:1519, occasional)

Phenotype: Female pseudohermaphroditism
Hermaphroditism refers to a discrepancy between the morphology of the gonads and that of the external genitalia. In female pseudohermaphroditism, the genotype is female (XX) and the gonads are ovaries, but the external genitalia are virilized.
Identifier: HP:0010458
Parent terms: is a Abnormal female external genitalia morphology
